Organism: Homo sapiens
Source: Enrichr library ARCHS4 Cell-lines
Set type: genes most highly and specifically expressed in a cell line or tissue across uniformly processed public RNA-seq samples
Resource: http://amp.pharm.mssm.edu/archs4

Genes (2392):
A3GALT2, A4GALT, AADAC, AADACL2, AADACP1, ABCA10, ABCA2, ABCA7, ABCC3, ABCD1, ABCG1, ABCG2, ABHD11, ABHD12, ABHD15, ABHD16B, ABHD17AP1, ABHD17C, ABHD2, ABLIM3, ABO, ABR, ABTB1, ABTB2, ACACA,
ACAP3, ACKR4, ACOT11, ACOT4, ACP6, ACSL5, ACSS1, ACTBP1, ACTG1P15, ACTG1P22, ACTG1P23, ACTG1P3, ACTL10, ACTN4, ACTN4P1, ACTP1, ACTR3C, ACY3, ADAM28, ADAM8, ADAMTSL2, ADAP1, ADCY3, ADCY4, ADCY5,
ADCY6, ADGRF1, ADGRF4, ADGRF5, ADGRF5P1, ADGRG1, ADGRG5, ADH1C, ADM2, ADM5, ADRA2A, ADRA2B, ADRB1, AFAP1L2, AGAP3, AGMAT, AGMO, AGO2, AGPAT2, AGR2, AGR3, AGRN, AGRP, AHDC1, AIFM3,
AKAP8P1, AKR1B10, AKR1C3, AKR1C4, AKR7A3, AKR7L, AKT1S1, ALDH16A1, ALDH1A1, ALDH1L1, ALDH3A1, ALDH3B1, ALG1L1P, ALG1L5P, ALG1L8P, ALOX5, ALPG, ALPK3, ALS2CL, AMH, AMIGO2, ANGPT4, ANKMY1, ANKRD11, ANKRD22,
ANKRD26P4, ANKRD29, ANKRD30BP2, ANKS4B, ANO1, ANO3, ANO7, ANO9, ANXA10, ANXA11, ANXA13, ANXA2R, ANXA3, ANXA4, ANXA9, AOC1, AOC4P, AP1B1, AP1M2, AP5Z1, APOBEC1, APOH, AQP1, AQP2, AQP3,
AQP5, AQP6, AQP7P1, ARAP1, ARAP2, ARC, AREG, ARFGEF3, ARHGAP23, ARHGAP23P1, ARHGAP26, ARHGAP27, ARHGAP29, ARHGAP32, ARHGAP35, ARHGAP39, ARHGAP42, ARHGAP45, ARHGAP8, ARHGDIG, ARHGEF1, ARHGEF10L, ARHGEF16, ARHGEF17, ARHGEF19,
ARHGEF2, ARHGEF28, ARHGEF34P, ARHGEF35, ARHGEF38, ARHGEF5, ARL14, ARL4AP2, ARRDC1, ARSD, ARSH, ARSJ, ARSL, ARSLP1, ARVCF, ASAP2, ASB16, ASB9P1, ASCL2, ASCL5, ASIC1, ASIP, ASL, ASPDH, ASPHD1,
ASTL, ATG2A, ATOH1, ATP10B, ATP11A, ATP13A2, ATP13A4, ATP1B1, ATP2A3, ATP2C2, ATP5MC1P4, ATP6V0CP1, ATP6V1B1, ATP8B1, ATP9A, AUTS2, AXIN1, AXIN2, AZGP1, AZGP1P1, B3GALT4, B3GALT5, B3GNT3, B3GNT6, B4GALNT3,
BAIAP2, BAIAP2L1, BAIAP2L2, BAIAP3, BANF1P2, BANK1, BARHL1, BARX2, BBC3, BCAM, BCAN, BCAR1, BCAR1P2, BCAS1, BCKDHA, BCL11B, BCL2L1, BCL2L10, BCL2L14, BCL2L15, BCL3, BCL9L, BCO1, BDH1, BEND3P1,
BEST4, BGN, BHLHA15, BHLHE41, BICDL1, BICDL2, BICRA, BIN1, BIRC7, BLOC1S3, BMP2, BMP4, BMP8A, BMS1P10, BMS1P11, BNIP3P3, BNIP3P4, BOK, BOLL, BRAT1, BRD9P2, BRI3, BRICD5, BSPRY, BTBD16,
BTBD17, BTBD19, BTC, BTNL3, BTNL9, BUB1B-PAK6, BUD31P2, C1orf116, C1QL3, C1QTNF8, C2CD4D, C3P1, CA12, CA15P1, CA9, CABLES1, CABP1, CABP4, CABP5, CACFD1, CACNA1D, CACNB3, CACNG4, CACNG6, CALB2,
CALML4, CAMSAP3, CAPG, CAPN1, CAPN10, CAPN12, CAPN13, CAPN15, CAPN5, CAPN8, CAPN9, CARD10, CARD9, CARMIL3, CARNS1, CARS1P2, CASKIN2, CASZ1, CBARP, CBLC, CBLN1, CBLN3, CCDC120, CCDC150P1, CCDC166,
CCDC183, CCDC187, CCDC188, CCDC33, CCDC40, CCDC61, CCDC78, CCDC87, CCDC9, CCDC92B, CCL14, CCL15, CCL15-CCL14, CCNI2, CCNJL, CCNO, CCNP, CCRL2, CCSER1, CD14, CD151, CD200, CD24, CD24P4, CD300C,
CD44, CD82, CDC42BPG, CDC42EP1, CDC42EP2, CDC42EP4, CDC42EP5, CDC50B, CDH1, CDH17, CDHR4, CDHR5, CDK10, CDK18, CDK3, CDKN2A, CDS1, CDSN, CDX1, CDX2, CEACAM1, CEACAM18, CEACAM3, CEACAM5, CEACAM6,
CEACAM7, CEBPA, CEBPB, CELA3A, CELF3, CELSR3, CEMIP, CENPB, CEP170B, CES4A, CES5AP1, CFAP100, CFAP157, CFAP184, CFAP44, CFTR, CGAS, CGN, CGREF1, CHAC1, CHAD, CHCHD2P11, CHDH, CHIC1, CHMP4C,
CHRAC1, CHRM1, CHRM3, CHRNA10, CHST4, CIC, CICP13, CICP14, CICP18, CICP19, CICP4, CICP8, CIDEC, CIMAP1C, CIMAP2, CIR1P2, CISD3, CKLF-CMTM1, CLCA4, CLCF1, CLCN1, CLCN2, CLDN1, CLDN2, CLDN23,
CLDN3, CLDN4, CLDN7, CLDN9, CLEC3A, CLIC3, CLIC5, CLN6, CLNK, CLRN3, CLUHP6, CMTM1, CMTR2, CNGA1, CNGA4, CNKSR1, CNOT12, COL16A1, COL17A1, COL20A1, COL9A3, COMT, CORO1B, CORO2A, CORO7-PAM16,
COX5BP6, COX7A1, CPLANE2, CPSF4L, CRABP2, CRACDL, CRACR2A, CRACR2B, CRAT, CRB2, CRB3, CREB3L1, CRHR2, CRIP1, CRIP2, CRIPAK, CRIPTO, CRYBA2, CRYBG2, CRYGN, CSPG4, CSPG4P10, CST1, CST6, CT62,
CTAGE15, CTAGE4, CTAGE8, CTBP1, CTBP2P8, CTNNA1P1, CTRB1, CTRB2, CTSD, CTSE, CTSH, CTSZ, CTU1, CTXN1, CUEDC1, CXCL17, CXCR3, CXXC4, CXXC5, CYB561, CYBA, CYCSP34, CYP1B1, CYP2A7, CYP2B6,
CYP2C18, CYP2D6, CYP2D7, CYP2D8P, CYP2S1, CYP2T3P, CYP2W1, CYP3A5, CYP3A7, CYP4F12, CYP4F35P, CYTH2, D2HGDH, DAB2IP, DAGLA, DAPK1, DBNDD2, DCAF13P1, DCLRE1CP1, DCST2, DDAH1, DDAH2, DDC, DDR1, DDX11L10,
DDX11L2, DDX11L5, DDX55P1, DEDD2, DEGS2, DENND11, DENND1C, DENND2D, DENND3, DENND6B, DEPTOR, DGAT2L7P, DGCR2, DGKH, DGKQ, DGKZ, DGKZP1, DHCR7, DHRS11, DHRS9, DHX34, DHX58, DIO3, DIP2C-AS1, DISP2,
DLEC1, DLEU7, DLG3, DLL4, DMBX1, DMPK, DMWD, DNAAF3, DNAJA1P3, DNAJA4, DNAJB13, DNAJB3P, DNASE1L1, DNASE1L2, DND1, DND1P1, DNM1, DNM2, DNPEP, DOK4, DOK7, DPAGT1, DPEP1, DPP4, DPY19L2P3,
DPY19L2P5, DRD2, DRD4, DRD5P1, DRD5P2, DSG4, DTHD1, DTX2P1, DTX4, DUOXA1, DUSP2, DUSP8, DVL1, DYNLT4, DYRK1B, E2F1, ECEL1P1, EEF1A1P3, EEF1DP3, EEIG1, EEPD1, EFCC1, EFHD2, EFNA2, EFNB1,
EFNB2, EGLN2, EGR4, EHD4, EHF, EIF3H, EIF4A1P10, EIF4EBP3, EIF4EP2, EIF5AP3, ELF3, ELF4, ELF5, ELFN1, ELL3, ELMO3, ELOBP4, ELOCP21, EMC10, EME2, EMILIN2, EML3, EMP1, ENC1, ENG,
ENKD1, ENPP4, ENTPD2, ENTPD6, ENTPD8, EPB41L1, EPCAM, EPHA1, EPHA10, EPHA2, EPHB3, EPHB4, EPHB6, EPN1, EPN3, EPPK1, EPS8, EPS8L1, EPS8L2, EPS8L3, ERAP2, ERBB2, ERBB3, EREG, ERF,
ERLN, ERN2, ERVFRD-3, ESAM, ESPNP, ESRP1, ESRP2, ESRRA, ESRRAP2, ETHE1, ETS2, ETV4, ETV6, EVA1B, EVPL, EVPLL, EVX1, EVX2, EXOC3L1, EXPH5, F12, F2RL1, F5, F8A1, F8A2,
FA2H, FAAP100, FABP1, FAIM2, FAM110A, FAM110C, FAM131B, FAM131C, FAM149A, FAM151A, FAM157A, FAM174B, FAM221A, FAM222A, FAM231D, FAM3D, FAM53A, FAM81A, FAM86B2, FAM86HP, FAM86JP, FAM89B, FAM91A1, FAM91A3P, FANK1,
FASN, FBP1, FBP2, FBRSL1, FBXL14, FBXL18, FBXL22, FBXL8, FBXO32, FBXO41, FBXO46, FCGBP, FCGRT, FCSK, FDPSP4, FDPSP7, FER1L4, FER1L6, FERMT1, FEZF2, FFAR4, FGD3, FGF19, FGF21, FGF9,
FGFR2, FGFR3, FGFR4, FGFRL1, FHDC1, FHIP1B, FIZ1, FLRT1, FLRT3, FMN1, FMOD, FNDC11, FNDC3CP, FOSL1P1, FOXA1, FOXA2, FOXA3, FOXD2, FOXD4L4, FOXJ1, FOXK1, FOXO6, FOXP4, FOXQ1, FPGS,
FRAS1, FREM2, FRMD4B, FRMD8, FRY, FSCN2, FTH1P15, FTH1P8, FTLP14, FUT2, FUT3, FUT4, FUT7, FXYD3, G0S2, G6PD, GABRP, GADD45G, GAL3ST1, GALE, GALNT12, GALNT14, GALNT3, GALNT8, GAPDHP22,
GAPDHP49, GAREM1, GARIN5A, GAS2L1, GASK1B, GATA6, GATD1, GBP3, GCGR, GCHFR, GCKR, GCNT3, GCOM1, GDA, GDF15, GET4, GFPT1, GGN, GGT2P, GGT6, GIMD1, GIPC2, GJA5, GJB1, GJB2,
GJB3, GJB4, GJB6, GJC2, GJD3, GLB1L2, GLDN, GLI1, GLI2, GLIS2, GLIS3, GLS2, GMDS, GMEB2, GMIP, GNA14, GNA15, GNB1L, GNB2, GNL3LP1, GOLGA7B, GOLT1A, GOT2P2, GPA33, GPBAR1,
GPC4, GPD1, GPR142, GPR152, GPR153, GPR17, GPR20, GPR35, GPR37, GPR39, GPR75-ASB3, GPR87, GPRC5A, GPRC5C, GPRC5D, GPRIN2, GPRIN3, GPS2P2, GPT2, GPX2, GPX3, GRAMD1B, GRB14, GRB7, GRHL2,
GRHL3, GRIFIN, GRIN2D, GRK2, GRK6P1, GRN, GRTP1, GSDMD, GSTM3P1, GTF2IRD1, GTF3A, GTPBP6, GUCA2A, GUCA2B, GZMB, GZMH, H2AB2, H3P6, HAGHL, HCAR1, HCAR2, HCAR3, HCFC1, HCG4P3, HCG4P5,
HDAC1P1, HDHD3, HELZ2, HENMT1, HEPACAM2, HEPH, HES6, HFE, HGD, HHLA2, HID1, HIP1R, HKDC1, HLA-G, HLA-J, HLA-K, HLA-U, HLA-W, HMGA1, HMGA1P1, HMGA1P2, HMGA1P6, HMGA1P8, HMGB1P24, HMGB3P32,
HMGCS2, HMGN2P28, HNF1A, HNF1B, HNF4A, HNF4G, HNRNPA3P11, HOOK1, HOOK2, HOXA1, HOXA10, HOXA11, HOXA13, HOXA2, HOXA3, HOXA4, HOXA5, HOXA6, HOXA7, HOXA9, HOXB1, HOXB3, HOXB5, HOXB6, HOXB8,
HOXB9, HOXC4, HOXC5, HPCA, HPCAL1, HPDL, HPGD, HRAS, HRCT1, HS3ST1, HSD11B2, HSD17B2, HSD3B1, HSF4, HSFX1, HSPA12B, HSPG2, HTATSF1P2, HTR1D, HYAL4, HYAL6P, ICA1, IDSP1, IDUA, IFFO2,
IFI27, IFI44, IFIT1P1, IFITM10, IFITM5, IFNE, IFNWP19, IFNWP2, IGF2, IGFALS, IGFBP4, IGFBP6, IGFL1P1, IGFL2, IGFL4, IGKV1OR-2, IGKV1OR9-2, IGLON5, IGSF10, IGSF22, IGSF9, IGSF9B, IHH, IKBKGP1, IL17D,
IL17RE, IL17REL, IL1R2, IL1RN, IL20RA, IL22RA1, IL34, IL36R, IL36RN, IL4R, IL9R, IL9RP3, ILDR1, IMPA2, IMPDH1P6, IMPG1, INAFM1, INAVA, INF2, INPP1, INPP5D, INS-IGF2, INSC, INSM1, INSRR,
INTS1, IPO8P1, IQANK1, IQCE, IQSEC3P1, IRAK1, IRF2BP1, IRF3, IRF5, IRF6, IRF7, IRS1, IRS2, IRX2, ISCA1P4, ISL1, ITGA3, ITGA6, ITGAM, ITGB4, ITGB5, ITGB6, ITGB7, ITGB8, ITIH6,
ITPK1, ITPKA, ITPR3, IVD, JADE2, JOSD2, JUP, KBTBD11, KBTBD13, KCNC3, KCNE3, KCNE5, KCNG2, KCNJ14, KCNK5, KCNK6, KCNK7, KCNQ1, KCNQ4, KCNV2, KCP, KCTD11, KCTD14, KDF1, KHSRPP1,
KIF12, KIF19, KISS1, KITLG, KLC4, KLF13, KLF15, KLF16, KLF4, KLF5, KLHDC7A, KLHL25, KLHL30, KLHL35, KLK1, KLK10, KLK11, KLK12, KLK14, KLK4, KLK6, KLK8, KMT2B, KMT5C, KPNA7,
KRT12, KRT13, KRT17P4, KRT18, KRT18P1, KRT18P10, KRT18P11, KRT18P13, KRT18P14, KRT18P15, KRT18P16, KRT18P17, KRT18P18, KRT18P19, KRT18P2, KRT18P20, KRT18P21, KRT18P22, KRT18P23, KRT18P24, KRT18P25, KRT18P26, KRT18P27, KRT18P28, KRT18P29,
KRT18P3, KRT18P32, KRT18P33, KRT18P34, KRT18P35, KRT18P36, KRT18P37, KRT18P38, KRT18P39, KRT18P40, KRT18P41, KRT18P43, KRT18P45, KRT18P46, KRT18P47, KRT18P48, KRT18P49, KRT18P5, KRT18P50, KRT18P51, KRT18P52, KRT18P54, KRT18P57, KRT18P60, KRT18P61,
KRT18P64, KRT18P65, KRT18P66, KRT18P67, KRT18P68, KRT18P8, KRT18P9, KRT19, KRT19P1, KRT20, KRT23, KRT40, KRT8, KRT80, KRT86, KRT89P, KRT8P1, KRT8P10, KRT8P11, KRT8P12, KRT8P13, KRT8P14, KRT8P15, KRT8P17, KRT8P18,
KRT8P19, KRT8P2, KRT8P20, KRT8P21, KRT8P22, KRT8P23, KRT8P24, KRT8P25, KRT8P28, KRT8P3, KRT8P30, KRT8P31, KRT8P32, KRT8P33, KRT8P34, KRT8P35, KRT8P36, KRT8P37, KRT8P38, KRT8P39, KRT8P40, KRT8P41, KRT8P42, KRT8P43, KRT8P44,
KRT8P45, KRT8P48, KRT8P49, KRT8P5, KRT8P50, KRT8P51, KRT8P7, KRT8P8, KRT8P9, KRTAP4-1, KRTAP5-1, KRTAP5-2, KRTAP5-5, KRTCAP3, LAD1, LAMA5, LAMB3, LAMC2, LASP1, LAT, LAT2, LBX2, LCE1E, LCN2, LDLRAD2,
LEMD1, LENG8, LENG9, LFNG, LGALS2, LGALS3BP, LGALS4, LGALS7, LGALS7B, LGALS9, LGALS9C, LGR5, LHFPL3, LHX3, LIF, LIME1, LIMS2, LIPE, LIPG, LIPH, LIPK, LIPM, LIPT2, LLGL2, LMNA,
LMNTD2, LMO4, LMO7, LMTK1, LMTK3, LNX2, LOXL4, LPAR2, LPCAT2, LPCAT4, LRATD2, LRCH1, LRCH4, LRFN4, LRP1, LRP10, LRP5, LRP8, LRRC10B, LRRC14B, LRRC26, LRRC31, LRRC37A11P, LRRC37A13P, LRRC53,
LRRC56, LRRC61, LRRC66, LRRC73, LRRFIP1, LRRIQ4, LRRN4, LSMEM1, LSR, LTO1P1, LY6G6C, LY75, LY75-CD302, LYPD8, LYZ, LZTS2, MAB21L4, MACC1, MACROD1, MAFK, MAL2, MALL, MALRD1, MAML3, MAN2B2,
MANSC1, MAOA, MAOB, MAP1LC3A, MAP1S, MAP2K3, MAP2K4P1, MAP3K11, MAP7, MAPK13, MAPK15, MARCKSL1, MARCKSL1P1, MARK2, MARK2P8, MARVELD3, MBNL2, MBOAT7, MBP, MCF2L, MCIDAS, MCRIP2, MCTP2, MDFI, ME3,
MECOM, MED15, MED25, MEGF6, MEP1A, MEST, MET, METRNL, METTL27, MEX3D, MFNG, MFSD2A, MFSD6, MGAM2, MGAT4B, MGLL, MIA, MICAL2, MICALL2, MIPEPP1, MIPEPP3, MISP, MLLT6, MLPH, MLXIP,
MMEL1, MMP15, MMP24, MMP7, MMRN2, MNMIP1, MNX1, MOB2, MOGAT3, MPL, MPZL2, MPZL3, MRAP2, MRGPRE, MRM1, MROH1, MROH2A, MROH3P, MROH6, MRPL3P1, MS4A8, MSLN, MSLNL, MST1R, MT3,
MTCO1P3, MTMR11, MTMR8, MTND4P12, MTND4P9, MTND5P6, MTUS2, MUC12, MUC13, MUC17, MUC2, MUC20, MUC20P1, MUC3A, MUC5AC, MUC5B, MUC6, MUCL3, MVP, MYADML2, MYCL, MYEOV, MYH14, MYH4, MYO15B,
MYO18A, MYO19, MYO1A, MYO1C, MYO1D, MYO5B, MYO5BP2, MYO6, MYO7B, MYOM3, MYORG, MYPOP, MYRF, MYRFL, MYT1, MYZAP, MZF1, NAA60, NAALADL2, NADSYN1, NAGS, NANOGP7, NAPRT, NBEAL2, NBL1,
NBPF7P, NCAPGP1, NCMAP, NCOR2, NECTIN1, NECTIN2, NECTIN4, NEURL1, NEURL2, NEURL3, NEUROG3, NFE2L3, NFKBIB, NFKBID, NFKBIZ, NGEF, NHERF1, NHERF2, NHERF4, NHLRC1, NHS, NHSL3, NIBAN2, NIPAL1, NKD2,
NKPD1, NLRP3, NLRP6, NMUR2, NNAT, NOL4L, NOP53, NOP56P3, NOS1AP, NOTCH1, NOX1, NOXA1, NOXO1, NPDC1, NPFFR1, NPIPA3, NPIPB11, NPNT, NPR2, NPSR1, NPY6RP, NR0B2, NR1D1, NR1H3, NR2F6,
NR5A2, NRADDP, NRARP, NRGN, NSUN7, NT5E, NTSR1, NUDT16L2P, NUDT4, NUDT4B, NUDT4P2, NUMA1, NUP62CL, NUS1P1, NUTM1, NUTM2G, NWD2, NXN, NYNRIN, OAF, OAS1, OAS3, OASL, OCIAD2, OGFR,
OMP, ONECUT2, OPRL1, OR10A2, OR10A5, OR10V2P, OR13A1, OR2A13P, OR2A3P, OR2A7, OR2AG2, OR2AO1P, OR51E1, OR52B2, OR52W1, OR56B4, OR6L1P, OR6L2P, OR7E126P, OR7E128P, OR7E14P, OR7E21P, OR7E91P, OSBPL5, OSBPL7,
OSGIN1, OSR1, OTULINL, OVOL1, OVOL2, OVOL3, OXCT2, P2RY2, P4HTM, PABPC1L, PADI1, PADI2, PAIP1P1, PAK1, PAK4, PAK6, PALD1, PANO1, PAPSS2, PAQR5, PAQR6, PARD6A, PARM1, PARP4, PARP4P2,
PATJ, PAX4, PAX8, PCDH1, PCED1B, PCNX3, PDE10A, PDE4C, PDE9A, PDGFB, PDIA2, PDIA3P2, PDK4, PDX1, PDZD7, PDZD8, PDZK1IP1, PDZRN3, PEDS1-UBE2V1, PELI1, PFN1P3, PFN1P4, PFN1P6, PGAP3, PGAP6,
PGGHG, PGLYRP1, PHB1P19, PHB1P5, PHC2, PHETA2, PHGR1, PHLDA2, PHLDB1, PHRF1, PI16, PI3, PIDD1, PIEZO1, PIGHP1, PIGQ, PIGZ, PIK3AP1, PIK3C2B, PIK3R1, PIP5K1B, PITPNC1, PITPNM1, PITPNM3, PITX2,
PIWIL4, PKD1, PKD1P1, PKD2L1, PKDCC, PKP1, PKP2, PKP3, PLA2G2F, PLA2G4A, PLA2G4F, PLA2R1, PLAAT2, PLAAT3, PLAAT4, PLAAT5, PLAC9, PLCB3, PLCD3, PLCH2, PLEC, PLEK2, PLEKHA6, PLEKHA7, PLEKHB1,
PLEKHG1, PLEKHG3, PLEKHG4, PLEKHG6, PLEKHH3, PLEKHN1, PLIN1, PLIN4, PLK3, PLOD3, PLPP2, PLS1, PLXNA1, PLXNA2, PLXNA3, PLXNB1, PLXNB2, PLXNB3, PNKP, PNMT, PNPLA1, PNPLA2, PODXL, POF1B, POLD4,
POLM, POLRMTP1, POM121L6P, PON1, PON3, POTEG, POTEJ, POU2AF3, POU3F1, POU4F3, PPAN-P2RY11, PPARG, PPDPF, PPFIBP2, PPIAP16, PPIAP28, PPL, PPP1R12C, PPP1R13L, PPP1R14D, PPP1R16A, PPP1R1B, PPP1R37, PPP1R3F, PPP6R1,
PRAP1, PRB1, PRB2, PRB3, PRB4, PRDM8, PRH1, PRICKLE4, PRKCG, PRKCZ, PRKD2, PRKXP1, PRLR, PROB1, PROCR, PROM1, PROM2, PROSER2, PROSER3, PROZ, PRR12, PRR15, PRR15L, PRR25, PRR36,
PRR5-ARHGAP8, PRR5L, PRR7, PRRG2, PRSS1, PRSS2, PRSS22, PRSS3, PRSS30P, PRSS8, PRTFDC1, PRXL2B, PSAT1P3, PSCA, PSD4, PSMD10P2, PSORS1C1, PSORS1C2, PTGER1, PTGES2, PTGS2, PTK2, PTK6, PTMAP1, PTMAP3,
PTPN6, PTPRB, PTPRF, PTPRH, PTPRO, PVALEF, PVR, PVRIG2P, PWWP2B, PYCARD, PYGB, PYROXD2, QPCT, R3HDML, RAB11FIP4, RAB15, RAB17, RAB19, RAB20, RAB25, RAB28P5, RAB40C, RAB43, RAB4B, RAB4B-EGLN2,
RAB7B, RABL6, RAD17P1, RAD21, RAET1L, RAI1, RANP4, RANP8, RAP1GAP, RAPGEF3, RAPGEFL1, RAPSN, RARG, RARRES1, RARS1P1, RASA3, RASA4, RASA4B, RASA4CP, RASA4DP, RASD1, RASEF, RASGRF2, RASL11A, RASSF10,
RASSF6, RASSF7, RBBP8NL, RBCK1, RBM38, RBM47, RCC2P6, RDH13, REG4, RELB, RELL2, REPIN1, RETNLB, RFX1, RFX6, RGCC, RGL3, RGS11, RGS19, RGS3, RHBDF1, RHBDF2, RHBDL1, RHBDL2, RHOD,
RHOT1P1, RHOU, RHPN1, RIBC1, RIMBP2, RIMKLA, RIN1, RIPK3, RIPK4, RNF128, RNF183, RNF186, RNF223, RNF224, RNF225, RNF39, RNF43, RNFT1P2, RNLS, RNPEPL1, ROGDI, ROM1, ROPN1B, ROR1, RPH3AL,
RPL12P25, RPL12P9, RPL13P12, RPL17P11, RPL18P10, RPL23AP21, RPL23AP4, RPL23AP66, RPL23AP95, RPL34P22, RPL35AP32, RPL36P16, RPL37P1, RPL3P2, RPL7AP26, RPL7P39, RPL9P28, RPP25, RPS10P5, RPS11P7, RPS12P26, RPS15AP10, RPS20P33, RPS26P45, RPS6KA4,
RPSAP70, RPSAP72, RPUSD1, RRAS, RSPH1, RTEL1P1, RTKN, RTN4R, RTP3, RUNX2, RXFP4, RXRA, S100A4, S100A5, S100A6, S100P, SACK1B, SACK1C, SACK1E, SACK1F, SACK1H, SAMD10, SAMD12, SAMD14, SAMD4B,
SAMD9, SAP25, SAPCD2, SAPCD2P1, SAPCD2P3, SATB1, SAXO4, SBK3, SBSPON, SCAF1, SCD, SCEL, SCNN1A, SCRIB, SCT, SCX, SDC1, SDCBP2, SDR16C5, SDR42E1, SEC16B, SEL1L3, SEMA3B, SEMA3E, SEMA4A,
SEMA4B, SEMA4G, SEMG1, SEPTIN14P2, SERINC2, SERINC5, SERP2, SERPINA1, SERPINA4, SERPINA5, SERPINB1, SERPINB5, SERPINF2, SF3A3P2, SFN, SFTA2, SFTPA2, SFXN3, SGK2, SH2D3A, SH3BGRL2, SH3BGRL3, SH3BP1, SH3BP2, SH3GL1P1,
SH3GL1P3, SH3KBP1, SH3RF2, SH3TC1, SH3TC2, SHC1P2, SHF, SHH, SHKBP1, SHROOM1, SHROOM3, SHROOM4, SI, SIDT1, SIGIRR, SIGLEC15, SIPA1L3, SIRT7, SIX5, SKAP1, SLAMF6P1, SLC10A2, SLC10A3, SLC12A2, SLC12A7,
SLC12A8, SLC12A9, SLC16A5, SLC16A8, SLC17A4, SLC17A9, SLC1A1, SLC1A5, SLC1A7, SLC22A13, SLC22A3, SLC23A3, SLC25A1, SLC25A22, SLC25A27, SLC25A3P1, SLC25A47P1, SLC25A5P1, SLC26A1, SLC26A9, SLC28A1, SLC28A3, SLC29A2, SLC2A1, SLC2A3P1,
SLC2A4RG, SLC34A3, SLC35C1, SLC35D3, SLC35E1P1, SLC35E4, SLC37A1, SLC38A11, SLC38A4, SLC38A5, SLC39A5, SLC3A1, SLC40A1, SLC41A3, SLC43A1, SLC44A3, SLC44A4, SLC45A3, SLC45A4, SLC47A1P1, SLC47A2, SLC4A2, SLC4A9, SLC51B, SLC52A2,
SLC52A3, SLC5A1, SLC5A9, SLC67A1, SLC67A1-AS, SLC6A10P, SLC6A20, SLC6A7, SLC6A8, SLC75A1, SLC7A1, SLC7A5, SLC7A5P2, SLC7A7, SLC8A2, SLC9A3, SLC9A8, SLCO1B1, SLCO1B3, SLCO1B7, SLCO4A1, SLITRK6, SMAD3, SMAD6, SMAGP,
SMCO2, SMIM12P1, SMIM22, SMIM24, SMIM31, SMIM35, SMIM5, SMOX, SMPD2, SMPD3, SMPDL3B, SNCG, SNRPCP3, SNTB1, SNX25P1, SNX8, SOD3, SORL1, SOSTDC1, SOWAHA, SOWAHB, SOWAHC, SOX13, SOX30, SP5,
SP6, SPACA4, SPAG4, SPATA13, SPATA25, SPATA2L, SPDEF, SPDYE12, SPDYE21, SPHK2, SPINK1, SPINK4, SPINK5, SPINT1, SPINT2, SPIRE2, SPNS2, SPNS3, SPPL2B, SPRED1, SPRED2, SPRN, SPRR1B, SPRY3, SPRY4,
SPSB2, SPTBN5, SQSTM1, SRC, SRCIN1, SREBF1, SRMS, SRPK3, SRRM5, SSH3, SSPN, SST, SSTR1, SSTR5, ST14, ST3GAL1, ST3GAL1P1, ST3GAL4, ST6GALNAC1, ST6GALNAC4P1, STAMBPL1, STAP2, STARD10, STAT6, STEAP4,
STK24, STK24P1, STK39, STPG3, STRA6, STRN4, STX19, STX1A, STYK1, SUB1P4, SUCNR1, SULF2, SULT1C3, SULT2B1, SUMO2P1, SYBU, SYCE1, SYK, SYMPK, SYNGR4, SYS1-DBNDD2, SYT13, SYT7, SYT8, SYTL1,
SYTL5, TACR2, TACSTD2, TANGO2, TAS1R3, TAS2R38, TAS2R42, TBC1D16, TBC1D17, TBC1D29P, TBC1D30, TBC1D3B, TBC1D3JP, TBC1D3L, TBC1D3P5, TBPL2, TBX10, TBX6, TBXAS1, TC2N, TCAP, TCF21, TCF3, TCF7, TCF7L2,
TCIRG1, TCN1, TCN2, TEAD3, TECPR1, TESC, TFEB, TFF2, TFF3, TGFA, TGIF2P1, TGM2, TH, THEM5, THEM6, THNSL2, THPO, TIGD5, TIMP4, TINAG, TINAGL1, TJP2, TJP3, TLDC2, TLE1P1,
TLNRD1, TLR4, TM4SF4, TMBIM1, TMC4, TMC5, TMC6, TMC7, TMC8, TMCC3, TMCO4, TMEM102, TMEM105, TMEM125, TMEM139, TMEM150B, TMEM176A, TMEM176B, TMEM178B, TMEM184A, TMEM190, TMEM191A, TMEM204, TMEM238, TMEM238L,
TMEM240, TMEM252, TMEM265, TMEM278, TMEM38A, TMEM44, TMEM45B, TMEM51, TMEM54, TMEM61, TMEM62, TMEM63A, TMEM63C, TMEM74B, TMEM80, TMEM86A, TMEM86B, TMEM92, TMPRSS13, TMPRSS2, TMPRSS4, TMPRSS5, TMPRSS9, TMSB10P1, TMT1B,
TMTC2, TMUB1, TNFRSF12A, TNFRSF14, TNFRSF18, TNFRSF21, TNFRSF25, TNFSF13, TNFSF15, TNK1, TNK2, TNNC2, TNNI1, TNNI2, TNRC18, TNRC18P3, TNS2, TNS4, TOLLIP, TOMM40, TOR4A, TOX3, TP53AIP1, TP53I11, TP53I13,
TP53TG5, TP73, TPCN2, TPPP, TPPP3, TPRG1L, TPRN, TPTE2P5, TRAF7, TRAPPC6A, TRAPPC9, TRAV30, TRBV29-1, TRBV29OR9-2, TRBV6-9, TREML2, TREX1, TREX2, TRIB1, TRIB3, TRIM10, TRIM15, TRIM17, TRIM28, TRIM29,
TRIM31, TRIM54, TRIM56, TRIM8, TRIM80P, TRIOBP, TRL-AAG2-3, TRPM4, TRPM5, TRPV6, TSC22D4, TSKU, TSNARE1, TSPAN1, TSPAN15, TSPAN3, TSPAN8, TSSK5P, TST, TSTD1, TTBK1, TTC22, TTC39A, TTC3P1, TTLL10,
TTYH3, TUBB8P1, TUBG1P, TULP1, TXNRD2, U2AF2, UBA52P5, UBALD1, UBE2V2P1, UBXN10, UCN, UCN3, UCP2, UGT1A1, UGT1A10, UGT1A13P, UGT1A2P, UGT1A3, UGT1A4, UGT1A5, UGT1A6, UGT1A7, UGT1A8, UGT1A9, UGT8,
ULBP3, ULK3, UNC5A, UNC5CL, UNC93A, UNC93B1, UNC93B2, UNC93B3, UNC93B5, UNC93B6, UPK3A, UPK3B, UPK3BL1, UPK3BP1, USH1C, USP17L11, USP17L17, USP17L22, USP17L9P, USP43, USP54, VANGL2, VASP, VDR, VGLL1,
VIL1, VIPR1, VNN1, VPS37B, VPS37C, VPS51, VRTN, VSIG10L, VSIG2, VSIR, VWA1, VWA2, VWA3A, VWA5B2, VWA7, WARS1P1, WASH3P, WASH4P, WDR86, WDR90, WFDC2, WFIKKN1, WLS, WNK2, WNK4,
WNT10A, WNT11, WNT7B, WTAPP1, WWC1, XKR6, XKRX, YBX1P4, YBX2, ZACN, ZBED10P, ZBED3, ZBTB12, ZBTB12BP, ZBTB42, ZBTB45, ZBTB45P1, ZBTB45P2, ZBTB7A, ZBTB7C, ZC3H4, ZDHHC1, ZDHHC11, ZDHHC11B, ZDHHC23,
ZDHHC8, ZDHHC8BP, ZFP36, ZFP36L2, ZFPM1, ZG16B, ZMIZ2, ZNF185, ZNF213, ZNF316, ZNF321P, ZNF334, ZNF355P, ZNF444, ZNF479, ZNF488, ZNF511-PRAP1, ZNF513, ZNF524, ZNF526, ZNF572, ZNF574, ZNF575, ZNF579, ZNF587,
ZNF628, ZNF702P, ZNF703, ZNF710, ZNF733P, ZNF783, ZNF784, ZNF787, ZNF816-ZNF321P, ZNF837, ZNF860, ZNF865, ZNHIT2, ZNRF2P1, ZNRF2P2, ZNRF3, ZYX

Set: HT29
